Organism: Homo sapiens
Source: Gene Ontology annotations
Aspect: biological process
Evidence codes: IBA biological aspect of ancestor; IDA direct assay; IEA electronic annotation

Genes annotated directly (5):
- CAND1 (cullin associated and neddylation dissociated 1): involved in, IEA
- CREB1 (cAMP responsive element binding protein 1): involved in, IEA
- PSMC6 (proteasome 26S subunit, ATPase 6): involved in, IBA
- SUB1 (SUB1 regulator of transcription): involved in, IBA
- TP53 (tumor protein p53): involved in, IDA PMID:24289924

GO term: positive regulation of RNA polymerase II transcription preinitiation complex assembly
Any process that activates or increases the frequency, rate or extent of RNA polymerase II transcriptional preinitiation complex assembly.
Identifier: GO:0045899
Synonyms: positive regulation of RNA polymerase II transcriptional pre-initiation complex assembly; positive regulation of RNA polymerase II transcriptional pre-initiation complex biosynthesis; positive regulation of RNA polymerase II transcriptional preinitiation complex assembly; positive regulation of RNA polymerase II transcriptional preinitiation complex formation; up regulation of RNA polymerase II transcriptional preinitiation complex assembly; up-regulation of RNA polymerase II transcriptional preinitiation complex assembly
Parent terms: is a positive regulation of protein-containing complex assembly; is a regulation of RNA polymerase II transcription preinitiation complex assembly; is a positive regulation of transcription initiation by RNA polymerase II
Regulates: positively regulates RNA polymerase II preinitiation complex assembly
